Organism: Mus musculus
Source: singleCellBase
Tissue: Brain

Markers, PMID 29335606 (5):
Calb2, Eomes, Mpped1, Neurod4, Slc17a6

Markers, PMID 29335606 (5):
Gal, Sox11, Neurod2, Bhlhe22, Igfbpl1

Markers, PMID 32758425 (5):
- Csf1r (colony stimulating factor 1 receptor)
- Penk (preproenkephalin)
- Sox10 (SRY (sex determining region Y)-box 10)
- Tac1 (tachykinin 1)
- Vtn (vitronectin)

Markers, PMID 32783944 (5):
- Gad1 (glutamate decarboxylase 1)
- Dlx1 (distal-less homeobox 1)
- Gad2 (glutamic acid decarboxylase 2)
- Dlx2 (distal-less homeobox 2)
- Sp8 (trans-acting transcription factor 8)

Cell type: Neuroblasts, Brain
Subtypes: Neuroblast 1; Neuroblast 2
Papers: Conserved properties of dentate gyrus neurogenesis across postnatal development revealed by single-cell RNA sequencing | A Widespread Neurogenic Potential of Neocortical Astrocytes Is Induced by Injury | Single-Cell Profiling Shows Murine Forebrain Neural Stem Cells Reacquire a Developmental State when Activated for Adult Neurogenesis
